# 19621087-Table1e

Organism: Homo sapiens
Source: Harmonizome dataset GeneSigDB Published Gene Signatures
Set type: PubMedID
Association: gene-PubMedID associations by PubMedID of publication reporting gene signature
Measurement: association by data aggregation

Genes (604):
AAK1, ABCA3, ABCG4, ABHD8, ACHE, ACKR1, ACKR3, ACOX1, ACSL6, ACTL6B, ACTR10, ACVR2A, ADCY1, ADCY5, ADCY8, ADD2, ADGRG1, ADGRL3, AGO4, AIDA, AKAP6, ALDH5A1, ANTKMT, AP1S2, APC,
APC2, ARHGAP20, ARHGAP33, ARHGEF12, ARHGEF7, ARHGEF9, ARID5B, ARMH4, ARSB, ASCL1, ASH1L, ASIC1, ATAT1, ATOSB, ATP6V1G2, ATP7A, ATP9A, ATXN7L3B, AUTS2, B3GALNT1, BASP1, BCL11A, BCL11B, BCL7A, BLCAP,
BMPR2, BRWD1, CACFD1, CACNA1C, CACNA2D3, CACNB3, CACNB4, CACNG4, CADM2, CADM4, CALM1, CAMK2N1, CAMTA1, CARTPT, CASZ1, CCAR2, CCBE1, CCDC167, CCDC184, CCDC30, CCDC8, CCDC88A, CCL27, CCNG2, CCSER1,
CD200, CD47, CD82, CD99L2, CDC25B, CDC42, CDH7, CDK19, CDK5R1, CDKN2C, CDO1, CELF2, CELF4, CERK, CFAP54, CFL2, CHGB, CHL1, CHN2, CHRNA3, CHRNA4, CHRNB2, CIBAR1, CLMP, CLVS1,
CNIH2, CNOT6, CNOT6L, CNPY1, CNTLN, CNTN1, CNTN2, CNTNAP2, COL22A1, COL23A1, COMMD2, COMMD3, CORO1A, COTL1, CSMD2, CTNND2, CUX1, CUX2, CYFIP2, CYP46A1, CYTH1, DBX1, DCAF5, DCLK1, DCUN1D5,
DCX, DDAH2, DIPK1B, DIXDC1, DKK2, DLEU2, DLG4, DLK1, DLL3, DMRTB1, DNAAF9, DNAI4, DNAJB4, DNAL1, DNER, DNM1, DNM3, DNMT3A, DOCK10, DPF3, DPP8, DPYD, DRAM2, DRAXIN, DRGX,
DUSP8, DYNC1LI2, DZANK1, DZIP1, EBF2, EBF3, EBF4, ECI2, EDIL3, EDNRB, EFNA2, EFR3B, EGLN1, ELAVL1, ELAVL3, ELAVL4, EPB41L3, EPHA3, EPHA5, EPM2AIP1, ERC2, ESRRG, EVI5L, FAM110A, FAM163A,
FAM168A, FILIP1, FLRT2, FOXD1, FOXP2, FRMD4A, FSTL5, FZD10, GABARAPL2, GABBR1, GABRB2, GALNT18, GARIN5A, GDAP1, GDI1, GDPD5, GFRA1, GLS, GLT8D1, GNAZ, GNG2, GNPTG, GOLGA1, GP1BB, GPM6B,
GPR137C, GPR22, GPRASP1, GPRIN1, GPSM2, GRIA2, GRID2, GRIK1, GRIK2, GRINA, GSTM2, H1-0, H2AC25, H2BC21, H2BC27P, H3C3, HAGHL, HAP1, HAPSTR1, HCFC2, HDAC11, HDDC3, HECTD4, HES6, HIGD1A,
HOOK3, HOXB5, HP1BP3, HSBP1, HSPA12A, IDH1, IER5, IFT70B, IGFBPL1, IGLON5, IGSF21, IKBIP, IL11RA, INHA, INPP4A, INSM1, IP6K2, IRF2BPL, IRGQ, ISL1, ISLR2, ITSN1, JAM2, JUND, KALRN,
KAZN, KCNC1, KCND2, KCND3, KCNK2, KCNN1, KCNQ2, KDM4A, KDM4B, KHDRBS2, KIAA0408, KIAA0513, KIDINS220, KIF21B, KIF3A, KIF3C, KIF5A, KIF5C, KLF12, KLHDC8B, KLHL1, KLHL15, KLHL35, KLHL7, KMT2E,
KMT5B, L1CAM, LCOR, LCORL, LHX1, LHX9, LIMCH1, LIN7A, LMO2, LONRF3, LPGAT1, LRRC23, LRRN3, LSS, LTBP3, MAB21L1, MAGI1, MAP2, MAP4, MAP6, MAPK10, MAPK8IP2, MAPK8IP3, MAPRE3, MAPT,
MARCKS, MARK1, MBD1, MEG3, METRN, MFNG, MFSD6, MGAT5, MICU1, MIMS2, MINDY2, MKRN3, MLC1, MLLT1, MLLT11, MMAB, MORN2, MPC2, MPPED2, MRAS, MXD1, MXI1, MYO16, MYORG, MYT1,
MYT1L, NACAD, NALCN, NAPB, NAV3, NCKAP5, NDRG4, NEDD4L, NEFL, NES, NETO1, NEUROD4, NEUROG1, NEUROG2, NFIA, NFIB, NFIX, NHLH1, NHLH2, NICN1, NIPA1, NKAIN4, NOTCH1, NPAS3, NPDC1,
NPR2, NR2E1, NRN1, NRXN1, NRXN3, NTM, NTNG1, NTRK2, NUSAP1, NXN, OGN, OLIG1, OLIG2, OS9, OXCT1, P3H3, PAK5, PANK3, PAQR4, PARD3B, PARP6, PAX3, PBX1, PCDH10, PCDH11X,
PCDH9, PCDHA1, PCDHB10, PCDHB11, PCDHB16, PCDHB17P, PCDHB19P, PCDHB3, PCDHB7, PCP4L1, PDLIM4, PDP1, PEG3, PHF21A, PIK3CA, PINK1, PLCXD2, PLEKHA6, PLSCR3, PLXNB2, POGK, POLR3GL, POU2F2, POU3F2, POU3F3,
POU3F4, POU4F1, POU4F2, POU6F1, PPP1R17, PRDM11, PRDM16, PRDM8, PREX1, PRKAR2A, PRRG1, PRRX1, PRTN3, PSAP, PSD2, PTMS, PTPDC1, PTPRO, PXMP4, PXYLP1, RAB3C, RAB40B, RAB6B, RALYL, RASGEF1B,
RASSF4, RB1, RB1CC1, RBBP6, RBFOX1, RBM14, RBMX, REM2, RESP18, RGMB, RGS7, RGS8, RMST, RNASEL, RND2, RNF150, RNF152, RNF180, RNF182, ROBO3, RTL5, RTN2, RUFY3, RUNX1T1, S1PR3,
SANBR, SBK1, SCG2, SCMH1, SCN3A, SCN3B, SCRT1, SCRT2, SDC3, SECISBP2L, SEMA4G, SERPINI1, SGIP1, SHOX2, SIRT2, SLC12A5, SLC16A2, SLC17A6, SLC22A15, SLC22A17, SLC25A27, SLC25A53, SLC2A12, SLC2A13, SLC36A4,
SLC39A3, SLC39A7, SLC7A2, SLIT2, SMARCD3, SMIM14, SMIM20, SMOX, SMPD3, SMPDL3A, SNAP25, SNAPC3, SNCG, SNX32, SOX5, SPMIP6, SPOCK1, SRCIN1, SRGAP3, SRPK2, SRR, SRRM3, SRRM4, SS18L1, SST,
ST18, ST6GALNAC3, ST8SIA1, ST8SIA2, STAU2, STXBP1, SYBU, SYNJ1, SYT4, TAGLN3, TBC1D24, TBC1D8B, TCF4, TENT5C, TFAP2B, TGFB3, THAP2, THRA, THTPA, TIA1, TLE1, TLE5, TM2D2, TM7SF2, TMEFF2,
TMEM170B, TMEM176B, TMEM178A, TMEM229B, TMEM80, TMEM8B, TMEM98, TMUB2, TNIK, TP53INP2, TPPP3, TRAF3, TRAFD1, TRIL, TRIM2, TRIM9, TRPM3, TRPS1, TSGA10, TSHZ1, TSHZ2, TSPAN18, TTBK2, TTLL1, TTLL7,
TTR, TTYH1, TUBB2A, TUBB2B, TUG1, TUSC1, TXLNB, UBE2B, UCHL1, ULK2, UNC13A, UNC13B, UNC5C, UNCX, USP11, USP29, UTY, VAMP2, VAMP4, VCAM1, VEZT, VLDLR, VPS13C, VPS37D, VTN,
WBP1, WDR13, WDR47, WSCD2, XKR6, XPR1, YPEL4, ZBTB18, ZBTB4, ZBTB41, ZFAND4, ZFHX3, ZFP30, ZIC4, ZKSCAN1, ZKSCAN3, ZMAT1, ZMYM3, ZMYM5, ZNF148, ZNF316, ZNF436, ZNF536, ZNF565, ZNF606,
ZNF644, ZNF8, ZNF827, ZNRF1

Study: PMID:19621087
Link: http://genesigdb.org/genesigdb/signaturedetail.jsp?signatureId=19621087-Table1e
